Organism: Homo sapiens
Source: Harmonizome dataset GO Biological Process Annotations 2025
Set type: biological process
Association: gene-biological process associations from curated gene annotations
Measurement: association by literature curation

Genes (52):
- BTLA (B and T lymphocyte associated)
- CD274 (CD274 molecule)
- CD80 (CD80 molecule)
- CD86 (CD86 molecule)
- CEBPB (CCAAT enhancer binding protein beta)
- CR1 (complement C3b/C4b receptor 1 (Knops blood group))
- CTSG (cathepsin G)
- DLG5 (discs large MAGUK scaffold protein 5)
- DUSP3 (dual specificity phosphatase 3)
- FGL1 (fibrinogen like 1)
- FOXP3 (forkhead box P3)
- GLMN (glomulin)
- GPNMB (glycoprotein nmb)
- HAVCR2 (hepatitis A virus cellular receptor 2)
- HLA-DRB1 (major histocompatibility complex, class II, DR beta 1)
- HLA-E (major histocompatibility complex, class I, E)
- HLA-G (major histocompatibility complex, class I, G)
- IFNA2 (interferon alpha 2)
- IFNB1 (interferon beta 1)
- IFNL1 (interferon lambda 1)
- IL10 (interleukin 10)
- IL4I1 (interleukin 4 induced 1)
- ILDR2 (immunoglobulin like domain containing receptor 2)
- JAK3 (Janus kinase 3)
- LAPTM5 (lysosomal protein transmembrane 5)
- LAX1 (lymphocyte transmembrane adaptor 1)
- LGALS3 (galectin 3)
- LILRB1 (leukocyte immunoglobulin like receptor B1)
- LILRB2 (leukocyte immunoglobulin like receptor B2)
- LILRB4 (leukocyte immunoglobulin like receptor B4)
- PAG1 (phosphoprotein membrane anchor with glycosphingolipid microdomains 1)
- PDCD1 (programmed cell death 1)
- PDCD1LG2 (programmed cell death 1 ligand 2)
- PLA2G2A (phospholipase A2 group IIA)
- PLA2G2D (phospholipase A2 group IID)
- PLA2G2F (phospholipase A2 group IIF)
- PLA2G5 (phospholipase A2 group V)
- PPP1R9B (protein phosphatase 1 regulatory subunit 9B)
- PTPN11 (protein tyrosine phosphatase non-receptor type 11)
- PTPN22 (protein tyrosine phosphatase non-receptor type 22)
- RIPOR2 (RHO family interacting cell polarization regulator 2)
- SDC4 (syndecan 4)
- SFTPD (surfactant protein D)
- TIGIT (T cell immunoreceptor with Ig and ITIM domains)
- TINAGL1 (tubulointerstitial nephritis antigen like 1)
- TIPE2 (TNF alpha induced protein 8 like 2)
- TNFRSF14 (TNF receptor superfamily member 14)
- TNFRSF21 (TNF receptor superfamily member 21)
- UFL1 (UFM1 specific ligase 1)
- VSIG4 (V-set and immunoglobulin domain containing 4)
- VSIR (V-set immunoregulatory receptor)
- VTCN1 (V-set domain containing T cell activation inhibitor 1)

Set: negative regulation of T cell activation
Any process that stops, prevents, or reduces the frequency, rate or extent of T cell activation. (Gene Ontology, GO_0050868)
Link: http://amigo.geneontology.org/amigo/term/GO:0050868
